# thioredoxin pathway

Organism: Homo sapiens
Source: HumanCyc, ConsensusPathDB

Genes (4):
TXNRD2, PRDX5, TXNRD1, TXNRD3
